Organism: Homo sapiens
Source: ChEA3, ENCODE ChIP-seq library
Content: genes bound by the factor in one ENCODE ChIP-seq experiment

Putative targets (1844):
ACTR3B CAPN5 ABHD3 SLC20A1 EMX1 DNAJB9 KHDRBS2 ZNF611 SLC15A4 HOXB7 APOBEC3B ZMAT2 DHX15 PSMC4 GLOD4 MIR3714 BRAP FECH OBI1 OSBPL6 ZNF763 STX6 CCNJ ATP1A3 VPS11
PWP1 PMS2P3 NFX1 GPCPD1 SLC7A6OS PTK2B ZNF799 LMAN2 IFI30 XIST DEPDC7 GK5 HAT1 TIMM17A BTN2A1 SNX4 RELA DHCR24 PTGER4 SUMO2 PRXL2B GTF3C2 UBE2I CTSF PLPBP
ZBTB25 PRUNE1 ATP6V0A2 DHX8 SAP30L-AS1 SPOP GNL3 GPR180 CDK1 XPA SNX14 ZSWIM1 ORC1 SLC25A13 LAS1L ENOX2 CUEDC2 SLFN11 ATP5IF1 POC1A METAP1D FAM135A ADNP2 ATP5F1B RPN1
SRSF7 CKB ZBTB49 UBE4A PGPEP1L SPA17 SEC63 LXN SMOC1 PRPF40B TMEM8B PDCD2 ARHGAP5-AS1 AP1G1 PRELID3A LGMN ZNF793 DDA1 UBE2E3 NCF4 PPM1D TUBA4A SRGN ZNF594 HMMR
SPATA24 SKIC8 N4BP3 TMEM33 NEDD9 BUD23 WDR3 NAA60 SORBS1 CDK5RAP3 WASHC2C ABCA15P TMEM97 EPB41 DAP SNAI3 TMEM231 CLCC1 NCKAP1L ERCC6L CBX3 ZNF284 RPL11 TBC1D22B LYSMD1
FAM174B B9D1 CENPL SPRED2 DNAL4 TDG SZT2 CD40 STAT2 GOLGA1 FANCC IL10RA LAGE3 NUDT22 NHLH1 TPP1 FBXL9P LIPA TRPM7 IQCB1 ANXA1 HYCC1 TMEM128 TYSND1 CD101
FIBP RBM14 PLPP7 ALG9 ATXN3 SNRPA1 PIP4K2C MTF1 FASTK TBC1D31 MRPS17 SCAND2P CD22 CDC5L SLAMF7 PALB2 THAP11 HPCAL4 LY96 SLCO4C1 PCBD2 ZC3H12A PNRC1 DBT H1-2
TRMT10C NAA16 PAK4 MAP3K8 ORMDL2 SLC12A4 NUF2 BET1 GCSAM CMTR2 TIMM9 ZNF552 HEATR5A PTPN4 DNAJC14 GINS4 ULBP2 PARP11 TKFC RCN2 ARFGAP1 ANK2 CPNE3 HLF BAK1
CIRBP ABT1 PTCD2 MMAB ARHGAP19-SLIT1 SLC30A5 ARFGEF2 RABGAP1 EHD1 U2AF1 DNM1L HERC2P2 SNHG9 SWT1 ZMAT4 CDK16 C1D ZNF491 CCDC93 PLPP5 METTL16 ZNF875 KPNA6 TRIM4 PQBP1
MAP2K3 ARMCX6 DMRT2 INSM2 ENPP2 SLC11A2 FOXRED2 GBA1LP SND1 DLX4 TMEM165 TTLL13 ZNF587 MGA ALAD GTPBP4 PCDH9 NDE1 CD47 MORN1 VDAC3 HADHB SF3A2 MOCS1 ESYT2
CELF6 CRLS1 NDUFA2 SLC1A5 ZNF880 MAPK6 AATF PDHA1 VPS53 MIEF2 SOX2 ATAD2B CDCA4 TJAP1 ALDOA SNX8 MLX MLF1 DHX29 DROSHA KLHL6 CDK4 ATP6V1E1 NUP93 AASS
SNHG10 STIMATE-MUSTN1 WAPL ZNF136 G3BP2 NCOA3 KRI1 UBAC1 ATRIP SEC24C GLB1 COQ7 SCLY NSMCE2 ORMDL3 CALM2 ZNF92 ZNF443 CHTF18 CYBB KDM4D ARMCX2 CLOCK ZNF14 SDF4
KLF10 DPP8 ERV3-1 H3C12 CNNM3 HSF2 MED17 NADSYN1 AURKA DCTN5 GPD1L HHEX ZNF33B ZNF33A PKNOX1 ZBED5 UBQLN1 FRG1 ZNF564 CDC20B ZNF207 SNX32 PKM C3AR1 ZNF669
ENTPD3-AS1 NLRP1 AGPAT1 TMEM62 SLC9C1 ZNF324B PRPSAP2 SUPT5H BRCA1 APEH NAA10 TTK SUV39H2 TTC23 IFFO1 HIBADH FBXO34 PGAP2 BLOC1S6 COQ8A NBPF3 POLDIP2 MIR4470 CD55 SPNS2
MCM2 VPS29 ECE2 RRP9 ZMYM2 ZNF300 ICE2 CRLF3 PASK SLC17A9 CD2BP2 ACLY ABHD11 INTS7 GANAB LMBRD2 MRPL28 PDCD4 DRC10 ANKRD35 SPIDR CSTF1 ROR1 INTS2 ERGIC1
DIAPH3 SLC25A17 RORB NBEAL2 TYMP CLCN6 CCDC34 ERCC6L2-AS1 H3-3A DLGAP1-AS1 GNPTG STK36 TLL2 MTMR14 ZNHIT6 GHDC TYW1 TARS2 CYB5D2 TMSB4X ANKRD9 NUFIP1 FABP5 CUTA CCDC15
GLE1 RABGGTB ATG4A ZNF419 FGFR1OP2 DPP9 ARL13B TALDO1 ZNF70 RTN4 PRMT7 SURF4 HLTF CENPQ UBOX5 PIGM KATNAL2 SUN1 ALDH1B1 SWI5 THAP9 POLH CNIH4 TXNL4A FKBP4
MBNL2 BOLA1 DRC12 TSLIG3A RPP14 RFX5 JPT2 MRPS15 RIOK1 HCFC1R1 AARS1 AIFM1 FAM185A CALR3 GDAP2 ALG2 TMSB15B RRM1 CRISPLD2 CCDC66 ARHGAP18 TOMM70 KDELR2 USPL1 MBD4
EIF4B METTL9 TPD52 PPFIBP1 SFXN3 ZNF20 SOAT1 ZNF264 CCPG1 HSD17B4 TBC1D23 KCTD5 AMDHD2 ALMS1 MIR3945 COPB2 CTNND1 GPR107 PHKG2 BRK1 CHSY1 L3MBTL2 ZNF878 TRIM5 COMMD7
SLC35D4 CTNS TCAF1 UQCC1 ZNF100 SLFN13 SIRT5 GLA CGB1 SMG9 P4HA1 POLR3K FBXL6 CCT8 PIN1 TPRKB LRP10 CABYR RHBDD2 ARF6 ZNF254 MRPL37 TUBA1A EHHADH PDCD7
TM7SF2 UTP23 HMGCL ZNF282 COX5A SLCO4A1 TMEM184C DHX30 SMIM26 PSMD10 BUB1B TMED7 NRIP3 GUSBP1 FBXW11 GTSE1 ABTB2 PTRH2 MRPL27 ACTB PLEKHA3 KANK3 PTTG1 EIF2S2 GRHL1
STOM RMND5B NOC3L LSM3 TANC1 PLK4 ZNF331 METTL14 LTN1 ZNF776 GPHRA GTF2H3 H1-4 RAD9B APTX CDH1 MRE11 OR10J5 CTU2 NUMB PSMB3 E2F8 MKRN1 BAG4 MFSD1
COPS4 OGG1 CCNA2 MIR4526 TRAPPC11 RECQL5 SLC39A3 CCNO VMP1 RPA1 TAF4B UCK2 SLC60A2 TMEM120A HPS3 ZNF729 CSPP1 XAB2 FA2H PLA2G3 ZNF680 HINFP TRMT2A NDUFS8 H3C10
AGPAT5 GPN2 DCAF8 PXDC1 OSR2 ELOC BTN3A3 ZNF766 PEX13 SEPTIN7P2 MRPS18C EPHB1 TRIM61 NMNAT1 CHCHD1 RCN1 NIM1K MPI RBM18 TOR3A ARID4B CCDC77 ZNF737 IL1RAP ZNF273
FAHD2A KYAT1 H2BC13 TULP3 CAP1 IFT140 TAX1BP3 RNF115 DHX58 CCDC51 RPL13 ZNF324 LINC01630 F11R DOHH BAMBI NPM1 CCM2 PRKD2 TIFA LMAN1 MFAP3 GAS2L3 UBE2K SNX20
NDUFA1 KDM4A INTS6L AMIGO3 BCL2L11 SCUBE1 ESPL1 GZMB PJA2 SEC24D MCM8 EFNB1 HTT-AS RPL36AL RABGEF1 ATP10D SLC25A40 WWOX ZC3H15 PDCD5 ATL3 MRPS11 POP5 TLCD2 CDKN1A
MCPH1 ZNF391 HSPA9 GNS ST3GAL5 PDCL CNOT10 YY1 BTN2A2 ZNF549 MTX2 BRIX1 ATG7 CDC42EP2 CD79A NIPAL3 GOLPH3L FOXRED1 CEP152 VPS45 ZNF726 MIR484 FAM114A2 ZNF506 ZNF582
DCAF12 SEC61G FANCM WDR76 POLI KCNJ2 DHDDS ARFGAP2 LMCD1 PCNP RPL14 WDR17 DIDO1 LHX2 CFAP36 MMACHC GFM1 NOL8 TXNDC16 RPL35 RPS6KA1 RGS2 RAB8B PRMT5 LYAR
MIEF1 DNAJC12 RAD51AP1 DIAPH2 ELL2 PDGFRB TMEM214 PCYOX1L SDCCAG8 STEAP3 FBXO24 TMEM116 CEP295 LSM4 HSF2BP UBAC2-AS1 ZNF681 TECPR1 SASS6 NT5DC1 ORC3 KLRG2 GOSR1 PIGY ZBTB4
BRCC3 EAF2 RSBN1 RRN3 VIRMA PHB2 DCTN3 RBM5 ABHD5 TRIM37 MSMO1 GADD45A TTC33 REEP4 SLC30A7 RIDA TOMM5 LIMD2 PRC1 GOLGA4 RPP30 PABPC1L SLC30A9 RYR1 CAVIN1
ARFIP2 IFT43 INPP5F RECK APLP2 GPR3 ANLN HAUS3 XRCC6 ERMP1 NR2C2AP NHP2 TNIK PIGF ROCK1P1 SSBP2 ZNF277 MRPL34 DYNC1H1 STAMBP IMMP1L DMAC2L STRIP2 DPH3 MED8
ALDH7A1 CCDC167 ORMDL1 P2RY11 ATP5MC1 DERL2 PDE7B MAP3K20-AS1 SLC9B1 JAK2 ZNF8 COPG2 IFT38 SH3D19 MIR4453HG RBBP7 TMEM170A ABHD15 MRPL53 ZNF714 ZFAND6 CHD2 RNF166 EPC1 CDC42
AXIN2 ZRANB3 ATP6V0B CDH18 WASHC5 WRAP73 ITPR2 PALM2AKAP2 ATP9B CEP135 GNPDA2 TUBA1B SUZ12 TMEM14B HAUS6 SLC25A3 GATA4 ZNF417 SKP2 NDST2 UBE3D GSTA4 DDX39B SELPLG AKAP17A
LSM6 ZNF814 SRSF4 PA2G4 SLC25A44 AKAP8L CPT1A SAC3D1 PALD1 RDH14 PSME3 TMEM39B STIMATE EXO5 CAB39L NEK10 POGLUT2 PHF13 SPRYD4 NDUFA6 ZNF700 UFM1 RSPH1 ZNF501 SF3B5
NKX3-1 TMEM9 NUS1 ANKZF1 INHBE TDRKH SNX2 ZNF627 ATP5PD BRF2 SAMD9 ZNF678 GADD45B RNF26 TPRA1 SPDYA PPP1R12A ACSL3 CWF19L1 USP2 MTHFD1 KXD1 KDM3A CNBP DDB1
ATR LARS1 MBOAT1 ABCA11P TOGARAM1 FKBP3 LINC00426 GTF3C5 HOXD1 PUS7 WDR83 TMEM102 OAT JPT1 GLS BMP8A ELMOD2 YIPF4 NAP1L5 CENPU ATG13 RPUSD2 ENPP5 CLCN4 SUB1
ALCAM ACTN1 ZNF607 MCM3AP ANKMY1 DHX40 CHST7 IPO11 PIGT ATP5MF ZNF224 GPX4 FDPS ERCC3 ZNF48 AKR1A1 MORF4L2 IFI27L1 MAN2A1 LAMP1 MAGT1 AP1AR TXNDC11 LMOD1 OR6T1
MIER3 HGS WDFY4 SP140 KCNC3 TSR2 ZNF490 FCRLA H2BC14 CCT6A CROT ISCU RAPGEF3 EME1 GLRX LSP1 RBM28 SMU1 MORF4L1 TBC1D10A CYP2R1 MINDY1 TFDP1 GDE1 MTREX
ZPLD1 NRDC KIF2C MLH1 ZNF226 NAXD STOML1 BOP1 SS18L2 IFNLR1 USP36 UBE2C MIMS1 ZNF709 USP14 ZNF749 NUDCD3 KRABD5 SNX13 PML ZNF738 SNRPA RRM2 GEMIN8P4 CDKN3
CFAP251 SARS2 ZNF727 UFL1 RNF7 WASHC4 ZNF429 CNTROB SERTAD1 EFR3B VBP1 PFAS MAN1A1 DAAM1 XKR9 ZNF441 BLNK AP1S1 LMNA ZNF343 PCP4L1 SENP5 TDP1 TMEM167B SDHB
ZNF626 SHMT1 RAB1A SNHG5 DDX20 EMP3 ZNF775 PPIF NAPA ILKAP UNC79 CYP4F12 TMED1 CEBPG ZFP3 CDKL2 HES6 CLSTN3 H1-1 HOXC9 SELENOK ACTR2 COMMD10 SIRT2 ZCCHC12
DARS2 PAK1 FASTKD5 SHC1 STAG3L3 ISCA1 CCT6B RAD51 ATP1B3 CRELD2 DPY19L3 GADD45G ZNF622 B9D2 MAPKAP1 LAMTOR1 IMMP2L NAPRT GNAI3 MTMR6 ZNF69 NAGA CENPE MRPL50 ZNF780A
ZNF644 SEPHS2 MAP9 CIAO2A SF1 ZNF91 FUCA1 FAM234A TMEM192 SLC1A1 LCLAT1 NSD3 EIF2B1 PNMA1 ZNF182 TMED5 IRGQ ARHGAP15 SELENOS INO80E HADHA ENY2 MRPL2 SSR1 LRRCC1
COX17 RBM8A RPL41 ITGB1BP1 KCNN3 DHRS11 LETMD1 HELQ HARBI1 NCAPH2 NR3C1 NEUROD4 TMEM132A LRP2BP ACAD9 ZBTB3 EIF2A TUT7 ANXA6 ADAM22 PCDH10 MRPL46 ZNF451 MAN1A2 XRN2
COX6B1 NUP42 PDS5B SUMO3 ARL5B CGB2 ELL3 NR4A3 ADAT2 SLC25A12 UQCRB PRPF38B PEBP1 NUDT18 CFAP92 H4C3 TXNIP TBC1D5 TXN INTS11 HMGB3 LNPK ZNF530 IGFBPL1 FTO
MFAP1 RASA3 ITFG2 FREM2 MIR575 TBCE MRPL4 IRF7 RPLP0 STAT1 NUBPL ARHGAP11A IK RWDD2A TAF10 ABCF2 MPP1 EHD4 C1GALT1C1 FLVCR1 ARL2 ZNF788P DENND2C PLA2G15 ATP5MK
ACBD3 NUP133 ACSL4 SAT2 PHETA1 ECSIT MIR210HG ADSS2 NME7 GUSBP4 TTLL6 IPO9 PNPO SLC35B4 PPCDC PPIH NDFIP2 ID1 ELOVL1 TMEM126A DYNLT2 HOTAIRM1 SLC16A1 ELF3 LIN7C
EBLN3P ZNF826P DNAJC8 NR4A2 RTBDN DCAF1 SGSM3 CSKMT STAM EZH2 TBC1D17 PPIE GPR65 ZW10 KIF4A KIAA1586 SLC23A2 TMEM94 GREM2 ERP44 TIPIN GMFB TNFRSF10B ARL6IP5 NDUFAB1
EVI2A TEX264 TMED7-TICAM2 MECR RAB5C ZNF551 ZNF671 LRRC40 ALKBH3 HIRIP3 RLIM PRKRA CALN1 ATP6V0D1 HNRNPM H3C1 CENATAC LSM14A TRMT2B STIL PPP1R15B ELF1 CFAP184 ZFAND4 ZNF675
EIF4G2 RP2 BAG5 RHEBL1 WNT3 ZNF610 RAB5A AP3M2 AGO3 POLR3H CCNB2 SFT2D2 BORA SLC39A14 EIF5 CREB3L3 ATF7IP2 EEF1E1 SLC1A4 FAM20B ZNF440 ARID4A RFESD SIL1 POLR3GL
ETAA1 PRPS1 MED18 COQ10B SEPTIN6 NDUFV1 CCDC89 APOL6 RAD52 ZNF823 ZNF234 USP39 DRC9 SLC35B3 CD59 COPS7A FAF1 SNAR-G1 CSRP1 SCARNA17 RACGAP1 ICAM2 COMMD8 FKBP15 SHCBP1
STK11IP MAVS DHODH EMG1 MYCBP SARAF CR1 GCHFR TOMM34 HOXB4 BRMS1 BLZF1 IFT27 PDIA4 CENPA HNRNPC WDR19 GPAM PHKB SEPSECS CASP8 TRPT1 PRPF3 XPO4 LEKR1
DTD1 PKMYT1 RANBP10 PDIA6 NSMCE1 SELENOO EFCAB11 ZNF433 LAMP2 PIGN RPL10 MANBAL API5 CARMN SLC38A6 CHST2 LMTK2 SLC9A5 PEX3 NBPF1 ERLIN1 WDR91 MSH6 UTP6 PPP1R3E
STARD3NL UBA6-DT ANKMY2 ATG5 RNF8 SPCS2 CTSL N4BP2L2 TSPAN13 HES4 ZBTB21 GPX1 TXNDC9 GPR137B PLEKHF1 CADM1 MSH2 OCIAD1 GPATCH11 ACAD10 ANAPC10 RNF168 COX18 SNAPC2 SNX18
RNF4 SYNCRIP SAP30L CETN2 PCDH18 CHPF2 PGM2 COL6A4P1 CRELD1 ASPM MAML2 ZNF85 DNAJC19 TMCO1 NUCB2 RPA2 CYP39A1 USP48 SCML1 FDX1 MCCC1 MNX1 EPM2AIP1 WDR53 CWC15
MRPL32 SMCHD1 NEU1 SDHAF1 HSD17B11 CLTA FOXJ1 PTPN18 DHDH DHRS2 CYB5R5 ZDHHC24 WDR55 MTERF2 CDR2L MIB2 TSPAN31 DDO PDF IQCH DUS2 FASTKD3 TIA1 PNKD ADARB2-AS1
BTN3A1 UROD CABIN1 TINF2 ZNF791 SMARCD2 TRIB2 ABCB8 SMAD6 PSME3IP1 MSRB1 VPS26A NADK2 NAA38 VTA1 FGD2 CTH PSMA2 GIN1 PSEN1 IL7 GLRA3 TSPAN3 HMBOX1 MYO1E
CETN3 NABP2 FZD4 EXOSC1 SLC10A7 PDIA3 IDH2 PILRB ZSCAN16 LRRIQ1 PRCP PLK1 CCL5 SEMA4F BFAR SAYSD1 TLE3 CHRNA5 DVL2 TECR ARL2-SNX15 ALDH3A2 HELB PLSCR1 PCCA
BPGM SNX11 NDUFAF1 XPC HSCB RPLP1 FTSJ1 NIPSNAP3A MIR639 KPNA3 CD74 PSMD7 CEP20 UBXN7 PIAS3 ERCC6 WDR59 SCD TCTA ACOX1 KPNA4 TBCC RNF167 ANKS3 THAP1
MMADHC PGD TMEM135 IER3IP1 DDX24 ANAPC13 ESS2 ZNF107 IARS1 FLVCR1-DT SELENOF AKIP1 NAP1L4 MIR564 GEM GCFC2 ORC2 TWF1 TOMM20 CCT7 ALG5 ATG16L1 TRMT1L METTL13 ZNF670-ZNF695
GM2A ISG20 WDR70 SPAG5 ZWINT SGO2 PLIN3 BIVM PABIR3 RSL24D1 PCGF1 SLC39A1 RNFT2 CDK2 PIM2 PSMA3 GPSM2 TP53RK PIK3R3 SRP19 DDX51 SOX9 KIAA1328 CEP164 CDK7
TIMM10B UBFD1 CCDC87 UGGT2 MED19 VPS18 CASTOR1 MRPL35 UTP11 SSX7 MLST8 CYP51A1 TYW1B CTDSP2 G3BP1 HSD17B12 AAGAB RAD1 RBM6 TSPAN19 TTC14 PPP1R13B SKIC3 GORAB LANCL1
TLNRD1 LIG3 DCUN1D1 AIMP2 TM9SF3 DNAJC5 LTV1 OLA1 IRF2BPL RETSAT SUGT1P3 BRAT1 LMNB1 MTF2 THAP8 ALDOC CFAP43 SLC52A2 CXCL10 CCT2 ZFP36L1 RPS25 NDUFA3 TRNP1 ZNF528
CALHM1 GABPA SLC25A27 SPTSSA CCT3 TMEFF2 APOO RPE PLAGL2 ARHGAP19 YIPF5 CNTD1 ZNF253 RBM3 ATP1A1-AS1 PAFAH1B2 SERPINE1 KIF22 DLD TTC29 FAM81A NANP NET1 CNST NAPB
LIAS ADGRG7 COQ2 ZNF44 RBM48 SNRPF GTF2B TAF1A PDXK C5AR1 OLMALINC RPUSD4 SIN3A ARMC1 SCARNA13 DPF3 SPIN2B LZTFL1 AEN TRA2A CDK18 RINT1 NOA1 UGGT1 TPST1
SEPTIN11 HAX1 ARIH2 ZSCAN30 WDR48 EMP1 KIF5B PCMTD1 BRMS1L MAP1LC3B GLIPR1L2 CSNK1G1 CATSPER2P1 CENPC ZNF708 HLA-E CKAP2 HSDL2 PSMD4 ZNF589 MORN5 PCTP RPP38 B3GNT2 GNB1L
ARL4D ZNF674 ATP5MF-PTCD1 MIR3655 TTC32 SFXN2 OSCP1 ALDH4A1 LSS LAP3 PRR13 TMF1 MRM1 PMEL JUN WASHC3 NUP58 SCFD2 SNX7 WFS1 SUPT20H PCDHGC3 ACY1 PSMD11 MSL2
RGS16 URM1 TCOF1 RDH11 DEPTOR NEU3 ZSWIM3 CRIPT ZNF430 STMN1 COA4 PLA2G6 UBL5 PTPN1 PCYT1A CENPK MCM10 CDCA5 NAT9 NRBP1 TMSB15A NKD1 MED7 ACAA1 XBP1
GMDS PDZD7 ABHD8 JUNB RPL30 EDA2R PRPF8 MTR BNIP2 EIF3K HSPBAP1 PNN AGTRAP LINC00471 SCAMP3 NEK1 HADH FBXO25 IER5 DYNLRB1 RHPN1 CREG1 AVPI1 HSPA4L NDUFA10
STN1 PRMT3 SH3GL3 WDR47 AIM2 CYTH2 SAMHD1 LDHB ALPK1 KIF14 NEK2 THAP5 ZNF670 STAG3L4 RRP1B MBLAC2 GPALPP1 DIAPH1 TMEM41B SRSF11 FCGR2A TASP1 TSLIG3C SOCS4 PPOX
SEPTIN7P9 RFX1 KIFBP MARK3 SEC23A UBL7 CPTP RBM14-RBM4 G6PC3 RNF25 ADAD2 JMJD8 FRMD8 COX16 FLACC1 VPS4B FBXL2 NDUFB5 JAKMIP1 ZNF174 HDAC1 H3P6 FGF9 MFN1 MIR632
ZNF99 MIR3917 ZNF211 AGBL5 ZSWIM7 SACK1D DYNLL2 KYNU TMEM222 SAMM50 PNP TMEM67 TRA2B SLC66A1 ZNF772 HNRNPLL CCDC134 TTI1 TOX4 CCNB1IP1 LRRC8A SCLT1 DCBLD2 ZBTB11 TK1
GNG7 CDS2 PLAC8 ZCCHC7 MED21 LPCAT3 PIWIL2 MORN2 EBPL ARL16 CHCHD7 RECQL4 STRADA NAT10 CHIC2 SRRM1 TMEM129 ZNF271P BRIP1 PDP2 TADA1 POLR2I LYSMD4 FAM204A ACBD7
ATP2A2 WASF2 TRIM32 FANCE MPV17 PCNT ATP6V1C1 TARBP2 CLEC12A GDI2 FEM1C SCARB2 ANAPC11 HRH3 ZNF239 ORAI1 BTN3A2 BTG2 ATG4B

Experiment (factor, cell type, genome): NFYB GM12878 HG19
